# Abnormal circulating deoxycorticosterone level

Organism: Homo sapiens
Source: Human Phenotype Ontology gene annotations

An abnormality of the concentration of deoxycorticosterone in the blood. Deoxycorticosterone comprises 11-deoxycorticosterone and 21-deoxycorticosterone.

Genes with this phenotype in their diseases (2):
- H6PD (hexose-6-phosphate dehydrogenase/glucose 1-dehydrogenase): Hyperandrogenism due to cortisone reductase deficiency (ORPHA:168588, frequent)
- HSD11B1 (hydroxysteroid 11-beta dehydrogenase 1): Hyperandrogenism due to cortisone reductase deficiency (ORPHA:168588, frequent)

Identifier: HP:0031186
Parent terms: is a Abnormal circulating corticosterone level
